Transcription factor: TBR1 (T-box brain transcription factor 1)
Species: Homo sapiens
Database: ChEA3 tissue library, pancreas
Content: genes co-expressed with the factor in samples of this tissue

Co-expressed genes (300):
FAM110D, RP11-93O17.2, CDKL1, SLC35G3, MYADML, SULT1A1, CELF5, EMX2, MIR9-1HG, ZNF284, SCUBE1, EFR3B, RP11-638L3.4, ZNF66, RPL7AP69, GCM1, CRB1, BRD7P1, VN1R8P, PRAMEF17, SLC25A48, RP11-266E8.2, RP11-159K7.1, RP5-928E24.4, HMGN1P14,
RPGRIP1, RPS3AP46, CTD-2062F14.2, MTHFD2P1, RP11-480O10.2, GPR85, DNAJB5P1, RP11-534I8.1, RP5-964H19.2, SEC63P2, PPP1R12BP1, RP11-329N22.2, GBP1P1, UBE2HP1, PPM1N, KRTAP5-4, CDY7P, RP11-43P5.1, RP11-350G24.2, FARSBP1, CTD-2299E8.1, RP6-159A1.2, GNAQP1, FGF8, PSMC1P3,
MYOG, CTD-3233P19.8, CD3G, AK6P2, AC004386.4, OR7E55P, RP3-455H14.1, RPL22P18, MTATP8P2, RP11-307L3.2, CTAGE12P, LARP1BP1, RPS5P7, RP11-113I24.1, RP11-420K14.1, RP11-1217F2.22, RP11-66N5.2, AC091493.1, CYCSP35, RP11-382J24.2, AC025263.3, ZNF736P11Y, RP11-104C4.6, OR2H2, AC008686.1,
HTATSF1P1, RP13-383K5.4, RP11-531F16.3, OR8B5P, RP11-703I16.3, VEZF1P1, RPS2P45, ZNF72BP, LMO3, AC090453.1, OR7E148P, OR7E21P, MSX1, MTND4P13, TSPY5P, OTUD4P1, RP11-472B18.1, RP11-548N1.1, UBTFL9, IMPDH1P6, RP11-628J14.1, SDAD1P2, DASS-23B5.1, UBE2NL, NDUFB4P2,
MARK2P8, CDC42SE1, GRM3, MTND1P14, LYPD4, ABC7-42418200C9.1, OR7E35P, KLLN, ERHP1, SRGAP2B, PGBD4, RP4-775C13.1, ALG14, IFNL3P1, ADRB1, RPS20P35, PDGFA, PPIL6, RHD, RP11-364M6.1, RP11-309P22.1, MTND5P21, TMEM239, CMB9-14B22.1, MTND2P40,
ZNF92P2, UBTFL11, RPL23AP19, RP11-532L16.1, TPT1P12, SYCP3, NIFKP4, RP5-994D16.11, AICDA, SDHCP4, WIF1, RP3-341D10.1, RNASEH2B, RP1-292B18.1, INTS6, FUCA1P1, SHLD2P2, CT55, RP11-883G10.1, RP11-342F17.2, BCDIN3D, CCNDBP1, FAM76A, HNRNPA1P47, PPP1R2B,
RP11-503N18.5, CNR2, TPT1P11, AC073264.10, PCNX2, NPM1P14, RPL6P21, ARIH1, KB-1980E6.2, TTC39C, CTD-2538A21.1, DCUN1D3, TUBB4BP7, KXD1, GDPGP1, RP11-21G15.1, RP11-347H15.2, AC010733.5, CIBAR1P1, ZNF723, DLX6, RPS3AP5, MS4A10, SALL3, RP11-354K4.1,
MYO3B, ZNF688, AC004938.5, RP11-494M8.1, AC073055.2, EYA1, NT5C3AP1, YWHAQP7, RP11-451G4.2, NPM1P11, RPL7P36, ERBB4, GTF2IRD2P1, DDX6P2, AC017078.1, CNDP1, SLC13A1, TEX56P, RP11-473P24.2, HMGB3P5, HNRNPA1P28, SERBP1P1, RHOXF2B, OPRK1, SHCBP1L,
RP4-673D20.6, AKAP17BP, CCNL2P1, PPIAL4G, MARVELD2, SVIL2P, CACNG2, ZNF285, CD47, WNT3, USF1, RPS6P21, RP4-791C19.1, FGF18, SCRG1, RP11-792A8.3, SPMIP2, CSF2RA, ENO4, EIF2S2P5, RP11-608O8.2, GAN, RP11-163G10.2, RAD51AP1P1, ZNF733P,
ZNF849P, RP11-474L11.5, KLHL34, SDC3, RP11-383G6.4, YWHAZP3, IL5RA, ZNF519P3, NAP1L1P2, ST13P3, SERAC1, PMS2P5, GSTA9P, RP11-349N19.2, BAG4, RPL4P1, OFD1P17, HNRNPA1P23, RP1-34L19.1, IBA57, SLC60A2P1, RP11-613H2.2, KIAA1210, PGK1P2, GPLD1,
RP11-256K7.1, PSG2, AC015688.3, STAR, HSP90AB3P, TUBBP2, PAX1, ELAVL3, MS4A2, RP11-466F5.9, CFAP53, RPL7AP64, AC013470.6, TPM4P1, LILRA5, ERVFRD-1, RP11-129B9.1, TNIP3, RP11-359H18.2, EEF1GP3, RPL23AP48, RPL7AP31, NDUFAF4P2, RP11-694O4.1, ZNF680P1,
SENP2, HS3ST3B1, BROX, MTND5P29, BNIP3P8, ZNF736P1Y, RP11-114M5.1, RP11-362F19.2, RP11-112N23.1, RP11-123C21.2, CSRP3, RP11-179A10.2, RP11-39C10.1, KIAA0825, AC108039.1, USP44, SPATA6, RP11-516A11.1, AC083899.1, DR1, RP11-462L8.2, PRSS3P1, MTRNR2L4, ADNP, EEF1A1P31
